Organism: Homo sapiens
Source: miEAA, GO Annotations indirect mature (part 1 of 2)

microRNAs (2406):
hsa-let-7a-2-3p, hsa-let-7a-3p, hsa-let-7a-5p, hsa-let-7b-3p, hsa-let-7b-5p, hsa-let-7c-3p, hsa-let-7c-5p, hsa-let-7d-3p, hsa-let-7d-5p, hsa-let-7e-5p, hsa-let-7f-1-3p, hsa-let-7f-2-3p, hsa-let-7f-5p, hsa-let-7g-3p, hsa-let-7g-5p, hsa-let-7i-5p, hsa-miR-1-3p, hsa-miR-1-5p, hsa-miR-100-3p, hsa-miR-100-5p, hsa-miR-101-3p, hsa-miR-101-5p, hsa-miR-103a-2-5p, hsa-miR-103a-3p, hsa-miR-103b,
hsa-miR-105-3p, hsa-miR-105-5p, hsa-miR-106a-3p, hsa-miR-106a-5p, hsa-miR-106b-3p, hsa-miR-106b-5p, hsa-miR-107, hsa-miR-10a-3p, hsa-miR-10a-5p, hsa-miR-10b-3p, hsa-miR-10b-5p, hsa-miR-1178-3p, hsa-miR-1178-5p, hsa-miR-1179, hsa-miR-1180-3p, hsa-miR-1180-5p, hsa-miR-1182, hsa-miR-1183, hsa-miR-1184, hsa-miR-1185-1-3p, hsa-miR-1185-2-3p, hsa-miR-1185-5p, hsa-miR-1193, hsa-miR-1197, hsa-miR-1199-3p,
hsa-miR-1199-5p, hsa-miR-1200, hsa-miR-1202, hsa-miR-1203, hsa-miR-1205, hsa-miR-1206, hsa-miR-1207-3p, hsa-miR-1207-5p, hsa-miR-1208, hsa-miR-122-3p, hsa-miR-122-5p, hsa-miR-1224-3p, hsa-miR-1224-5p, hsa-miR-1225-3p, hsa-miR-1225-5p, hsa-miR-1226-3p, hsa-miR-1226-5p, hsa-miR-1227-3p, hsa-miR-1227-5p, hsa-miR-1228-3p, hsa-miR-1228-5p, hsa-miR-1229-3p, hsa-miR-1229-5p, hsa-miR-122b-3p, hsa-miR-122b-5p,
hsa-miR-1231, hsa-miR-1233-3p, hsa-miR-1233-5p, hsa-miR-1234-3p, hsa-miR-1236-3p, hsa-miR-1236-5p, hsa-miR-1237-3p, hsa-miR-1237-5p, hsa-miR-1238-3p, hsa-miR-1238-5p, hsa-miR-124-3p, hsa-miR-124-5p, hsa-miR-1243, hsa-miR-1244, hsa-miR-1245a, hsa-miR-1245b-3p, hsa-miR-1245b-5p, hsa-miR-1246, hsa-miR-1247-3p, hsa-miR-1248, hsa-miR-1249-3p, hsa-miR-1249-5p, hsa-miR-1250-3p, hsa-miR-1250-5p, hsa-miR-1251-3p,
hsa-miR-1252-3p, hsa-miR-1252-5p, hsa-miR-1253, hsa-miR-1255a, hsa-miR-1255b-2-3p, hsa-miR-1255b-5p, hsa-miR-1256, hsa-miR-1257, hsa-miR-1258, hsa-miR-125a-3p, hsa-miR-125a-5p, hsa-miR-125b-1-3p, hsa-miR-125b-2-3p, hsa-miR-125b-5p, hsa-miR-126-3p, hsa-miR-126-5p, hsa-miR-1260a, hsa-miR-1260b, hsa-miR-1261, hsa-miR-1262, hsa-miR-1263, hsa-miR-1264, hsa-miR-1265, hsa-miR-1266-3p, hsa-miR-1266-5p,
hsa-miR-1267, hsa-miR-1268a, hsa-miR-1268b, hsa-miR-1269a, hsa-miR-1269b, hsa-miR-127-3p, hsa-miR-127-5p, hsa-miR-1270, hsa-miR-1271-3p, hsa-miR-1271-5p, hsa-miR-1272, hsa-miR-1273c, hsa-miR-1273h-3p, hsa-miR-1273h-5p, hsa-miR-1275, hsa-miR-1276, hsa-miR-1277-5p, hsa-miR-1278, hsa-miR-1279, hsa-miR-128-1-5p, hsa-miR-128-2-5p, hsa-miR-128-3p, hsa-miR-1281, hsa-miR-1282, hsa-miR-1283,
hsa-miR-1284, hsa-miR-1285-3p, hsa-miR-1285-5p, hsa-miR-1286, hsa-miR-1287-5p, hsa-miR-1288-5p, hsa-miR-1289, hsa-miR-129-5p, hsa-miR-1290, hsa-miR-1291, hsa-miR-1292-3p, hsa-miR-1292-5p, hsa-miR-1293, hsa-miR-1294, hsa-miR-1295a, hsa-miR-1295b-3p, hsa-miR-1295b-5p, hsa-miR-1296-3p, hsa-miR-1296-5p, hsa-miR-1297, hsa-miR-1298-5p, hsa-miR-1299, hsa-miR-1301-3p, hsa-miR-1301-5p, hsa-miR-1302,
hsa-miR-1303, hsa-miR-1304-3p, hsa-miR-1304-5p, hsa-miR-1305, hsa-miR-1306-5p, hsa-miR-1307-3p, hsa-miR-130a-3p, hsa-miR-130a-5p, hsa-miR-130b-3p, hsa-miR-130b-5p, hsa-miR-132-3p, hsa-miR-132-5p, hsa-miR-1321, hsa-miR-1322, hsa-miR-1323, hsa-miR-1324, hsa-miR-133a-3p, hsa-miR-133a-5p, hsa-miR-133b, hsa-miR-134-3p, hsa-miR-134-5p, hsa-miR-1343-3p, hsa-miR-1343-5p, hsa-miR-135a-3p, hsa-miR-135a-5p,
hsa-miR-135b-3p, hsa-miR-135b-5p, hsa-miR-136-3p, hsa-miR-136-5p, hsa-miR-137-3p, hsa-miR-138-1-3p, hsa-miR-138-2-3p, hsa-miR-138-5p, hsa-miR-139-3p, hsa-miR-139-5p, hsa-miR-140-3p, hsa-miR-140-5p, hsa-miR-141-3p, hsa-miR-141-5p, hsa-miR-142-3p, hsa-miR-142-5p, hsa-miR-143-3p, hsa-miR-143-5p, hsa-miR-144-3p, hsa-miR-145-5p, hsa-miR-1468-3p, hsa-miR-146a-3p, hsa-miR-146a-5p, hsa-miR-146b-3p, hsa-miR-146b-5p,
hsa-miR-1470, hsa-miR-1471, hsa-miR-147a, hsa-miR-148a-3p, hsa-miR-148a-5p, hsa-miR-148b-3p, hsa-miR-148b-5p, hsa-miR-149-3p, hsa-miR-149-5p, hsa-miR-150-3p, hsa-miR-150-5p, hsa-miR-151a-3p, hsa-miR-151a-5p, hsa-miR-151b, hsa-miR-152-3p, hsa-miR-153-3p, hsa-miR-153-5p, hsa-miR-1537-3p, hsa-miR-1537-5p, hsa-miR-1538, hsa-miR-1539, hsa-miR-154-3p, hsa-miR-154-5p, hsa-miR-155-3p, hsa-miR-155-5p,
hsa-miR-1587, hsa-miR-15a-3p, hsa-miR-15a-5p, hsa-miR-15b-3p, hsa-miR-15b-5p, hsa-miR-16-1-3p, hsa-miR-16-2-3p, hsa-miR-16-5p, hsa-miR-17-3p, hsa-miR-17-5p, hsa-miR-181a-2-3p, hsa-miR-181a-5p, hsa-miR-181b-2-3p, hsa-miR-181b-3p, hsa-miR-181b-5p, hsa-miR-181c-3p, hsa-miR-181c-5p, hsa-miR-181d-3p, hsa-miR-181d-5p, hsa-miR-182-3p, hsa-miR-182-5p, hsa-miR-1825, hsa-miR-1827, hsa-miR-183-3p, hsa-miR-183-5p,
hsa-miR-184, hsa-miR-185-3p, hsa-miR-185-5p, hsa-miR-186-3p, hsa-miR-186-5p, hsa-miR-187-3p, hsa-miR-187-5p, hsa-miR-188-3p, hsa-miR-188-5p, hsa-miR-18a-3p, hsa-miR-18a-5p, hsa-miR-18b-3p, hsa-miR-18b-5p, hsa-miR-1908-3p, hsa-miR-1908-5p, hsa-miR-1909-3p, hsa-miR-1909-5p, hsa-miR-190a-3p, hsa-miR-190a-5p, hsa-miR-190b-5p, hsa-miR-191-3p, hsa-miR-191-5p, hsa-miR-1910-3p, hsa-miR-1910-5p, hsa-miR-1911-3p,
hsa-miR-1911-5p, hsa-miR-1912-3p, hsa-miR-1913, hsa-miR-1914-3p, hsa-miR-1914-5p, hsa-miR-1915-3p, hsa-miR-1915-5p, hsa-miR-192-3p, hsa-miR-192-5p, hsa-miR-193a-3p, hsa-miR-193a-5p, hsa-miR-193b-3p, hsa-miR-193b-5p, hsa-miR-194-3p, hsa-miR-194-5p, hsa-miR-195-3p, hsa-miR-195-5p, hsa-miR-196a-3p, hsa-miR-196a-5p, hsa-miR-196b-3p, hsa-miR-196b-5p, hsa-miR-197-3p, hsa-miR-197-5p, hsa-miR-1972, hsa-miR-1976,
hsa-miR-198, hsa-miR-199a-3p, hsa-miR-199a-5p, hsa-miR-199b-3p, hsa-miR-199b-5p, hsa-miR-19a-3p, hsa-miR-19a-5p, hsa-miR-19b-1-5p, hsa-miR-19b-2-5p, hsa-miR-19b-3p, hsa-miR-200a-3p, hsa-miR-200b-3p, hsa-miR-200c-3p, hsa-miR-202-3p, hsa-miR-202-5p, hsa-miR-203a-3p, hsa-miR-203a-5p, hsa-miR-203b-3p, hsa-miR-203b-5p, hsa-miR-204-3p, hsa-miR-204-5p, hsa-miR-205-3p, hsa-miR-205-5p, hsa-miR-2052, hsa-miR-2053,
hsa-miR-2054, hsa-miR-206, hsa-miR-208a-3p, hsa-miR-208a-5p, hsa-miR-208b-3p, hsa-miR-208b-5p, hsa-miR-20a-3p, hsa-miR-20a-5p, hsa-miR-20b-3p, hsa-miR-20b-5p, hsa-miR-21-3p, hsa-miR-21-5p, hsa-miR-210-3p, hsa-miR-210-5p, hsa-miR-211-3p, hsa-miR-211-5p, hsa-miR-2110, hsa-miR-2113, hsa-miR-2114-3p, hsa-miR-2114-5p, hsa-miR-2115-3p, hsa-miR-2115-5p, hsa-miR-2116-3p, hsa-miR-2116-5p, hsa-miR-2117,
hsa-miR-212-3p, hsa-miR-212-5p, hsa-miR-214-3p, hsa-miR-214-5p, hsa-miR-215-3p, hsa-miR-215-5p, hsa-miR-216a-3p, hsa-miR-216a-5p, hsa-miR-216b-3p, hsa-miR-216b-5p, hsa-miR-217-5p, hsa-miR-218-2-3p, hsa-miR-218-5p, hsa-miR-219a-1-3p, hsa-miR-219a-2-3p, hsa-miR-219a-5p, hsa-miR-219b-3p, hsa-miR-22-3p, hsa-miR-22-5p, hsa-miR-221-3p, hsa-miR-221-5p, hsa-miR-222-3p, hsa-miR-222-5p, hsa-miR-223-3p, hsa-miR-223-5p,
hsa-miR-224-3p, hsa-miR-224-5p, hsa-miR-2276-3p, hsa-miR-2276-5p, hsa-miR-2277-3p, hsa-miR-2278, hsa-miR-2355-3p, hsa-miR-2355-5p, hsa-miR-2392, hsa-miR-23a-3p, hsa-miR-23a-5p, hsa-miR-23b-3p, hsa-miR-23b-5p, hsa-miR-23c, hsa-miR-24-3p, hsa-miR-2467-3p, hsa-miR-2467-5p, hsa-miR-25-3p, hsa-miR-25-5p, hsa-miR-2681-3p, hsa-miR-2681-5p, hsa-miR-2682-3p, hsa-miR-2682-5p, hsa-miR-26a-1-3p, hsa-miR-26a-2-3p,
hsa-miR-26a-5p, hsa-miR-26b-3p, hsa-miR-26b-5p, hsa-miR-27a-3p, hsa-miR-27a-5p, hsa-miR-27b-3p, hsa-miR-27b-5p, hsa-miR-28-3p, hsa-miR-28-5p, hsa-miR-2861, hsa-miR-2909, hsa-miR-296-3p, hsa-miR-296-5p, hsa-miR-297, hsa-miR-298, hsa-miR-299-3p, hsa-miR-299-5p, hsa-miR-29a-3p, hsa-miR-29a-5p, hsa-miR-29b-1-5p, hsa-miR-29b-2-5p, hsa-miR-29b-3p, hsa-miR-29c-3p, hsa-miR-29c-5p, hsa-miR-300,
hsa-miR-301a-3p, hsa-miR-301a-5p, hsa-miR-301b-3p, hsa-miR-301b-5p, hsa-miR-302a-3p, hsa-miR-302a-5p, hsa-miR-302b-3p, hsa-miR-302b-5p, hsa-miR-302c-3p, hsa-miR-302c-5p, hsa-miR-302d-3p, hsa-miR-302d-5p, hsa-miR-302e, hsa-miR-302f, hsa-miR-3064-3p, hsa-miR-3064-5p, hsa-miR-3065-3p, hsa-miR-3065-5p, hsa-miR-3074-3p, hsa-miR-3074-5p, hsa-miR-30a-3p, hsa-miR-30a-5p, hsa-miR-30b-3p, hsa-miR-30b-5p, hsa-miR-30c-1-3p,
hsa-miR-30c-2-3p, hsa-miR-30c-5p, hsa-miR-30d-3p, hsa-miR-30d-5p, hsa-miR-30e-3p, hsa-miR-30e-5p, hsa-miR-31-3p, hsa-miR-31-5p, hsa-miR-3116, hsa-miR-3117-5p, hsa-miR-3118, hsa-miR-3119, hsa-miR-3120-3p, hsa-miR-3120-5p, hsa-miR-3121-3p, hsa-miR-3121-5p, hsa-miR-3122, hsa-miR-3123, hsa-miR-3124-3p, hsa-miR-3125, hsa-miR-3126-3p, hsa-miR-3126-5p, hsa-miR-3127-3p, hsa-miR-3127-5p, hsa-miR-3128,
hsa-miR-3129-3p, hsa-miR-3129-5p, hsa-miR-3130-3p, hsa-miR-3130-5p, hsa-miR-3131, hsa-miR-3132, hsa-miR-3133, hsa-miR-3134, hsa-miR-3135a, hsa-miR-3135b, hsa-miR-3136-3p, hsa-miR-3136-5p, hsa-miR-3137, hsa-miR-3138, hsa-miR-3139, hsa-miR-3140-3p, hsa-miR-3140-5p, hsa-miR-3141, hsa-miR-3142, hsa-miR-3143, hsa-miR-3144-3p, hsa-miR-3144-5p, hsa-miR-3145-3p, hsa-miR-3145-5p, hsa-miR-3146,
hsa-miR-3147, hsa-miR-3148, hsa-miR-3149, hsa-miR-3150a-3p, hsa-miR-3150a-5p, hsa-miR-3150b-3p, hsa-miR-3150b-5p, hsa-miR-3151-3p, hsa-miR-3151-5p, hsa-miR-3152-3p, hsa-miR-3152-5p, hsa-miR-3153, hsa-miR-3154, hsa-miR-3155a, hsa-miR-3155b, hsa-miR-3156-3p, hsa-miR-3156-5p, hsa-miR-3157-3p, hsa-miR-3157-5p, hsa-miR-3158-3p, hsa-miR-3158-5p, hsa-miR-3159, hsa-miR-3160-3p, hsa-miR-3160-5p, hsa-miR-3161,
hsa-miR-3162-3p, hsa-miR-3162-5p, hsa-miR-3163, hsa-miR-3164, hsa-miR-3165, hsa-miR-3166, hsa-miR-3167, hsa-miR-3168, hsa-miR-3170, hsa-miR-3173-3p, hsa-miR-3173-5p, hsa-miR-3174, hsa-miR-3175, hsa-miR-3176, hsa-miR-3177-5p, hsa-miR-3178, hsa-miR-3179, hsa-miR-3180, hsa-miR-3180-3p, hsa-miR-3180-5p, hsa-miR-3181, hsa-miR-3182, hsa-miR-3183, hsa-miR-3184-3p, hsa-miR-3184-5p,
hsa-miR-3185, hsa-miR-3186-3p, hsa-miR-3186-5p, hsa-miR-3187-3p, hsa-miR-3187-5p, hsa-miR-3188, hsa-miR-3189-3p, hsa-miR-3189-5p, hsa-miR-3190-3p, hsa-miR-3190-5p, hsa-miR-3191-3p, hsa-miR-3191-5p, hsa-miR-3192-3p, hsa-miR-3192-5p, hsa-miR-3194-3p, hsa-miR-3194-5p, hsa-miR-3195, hsa-miR-3196, hsa-miR-3197, hsa-miR-3198, hsa-miR-3199, hsa-miR-32-3p, hsa-miR-32-5p, hsa-miR-3200-3p, hsa-miR-3200-5p,
hsa-miR-3201, hsa-miR-3202, hsa-miR-320a-3p, hsa-miR-320b, hsa-miR-320c, hsa-miR-320d, hsa-miR-320e, hsa-miR-323a-3p, hsa-miR-323a-5p, hsa-miR-323b-3p, hsa-miR-323b-5p, hsa-miR-324-3p, hsa-miR-324-5p, hsa-miR-325, hsa-miR-326, hsa-miR-328-3p, hsa-miR-328-5p, hsa-miR-329-3p, hsa-miR-329-5p, hsa-miR-330-3p, hsa-miR-330-5p, hsa-miR-331-3p, hsa-miR-331-5p, hsa-miR-335-3p, hsa-miR-335-5p,
hsa-miR-337-3p, hsa-miR-338-3p, hsa-miR-338-5p, hsa-miR-339-5p, hsa-miR-33a-3p, hsa-miR-33a-5p, hsa-miR-33b-3p, hsa-miR-33b-5p, hsa-miR-340-3p, hsa-miR-340-5p, hsa-miR-342-3p, hsa-miR-342-5p, hsa-miR-345-3p, hsa-miR-345-5p, hsa-miR-346, hsa-miR-34a-3p, hsa-miR-34a-5p, hsa-miR-34b-3p, hsa-miR-34b-5p, hsa-miR-34c-3p, hsa-miR-34c-5p, hsa-miR-3529-3p, hsa-miR-3529-5p, hsa-miR-3605-5p, hsa-miR-3606-3p,
hsa-miR-3606-5p, hsa-miR-3609, hsa-miR-361-3p, hsa-miR-361-5p, hsa-miR-3611, hsa-miR-3612, hsa-miR-3613-3p, hsa-miR-3614-3p, hsa-miR-3614-5p, hsa-miR-3615, hsa-miR-3616-3p, hsa-miR-3616-5p, hsa-miR-3617-3p, hsa-miR-3617-5p, hsa-miR-3618, hsa-miR-3619-3p, hsa-miR-3619-5p, hsa-miR-362-3p, hsa-miR-362-5p, hsa-miR-3620-3p, hsa-miR-3620-5p, hsa-miR-3621, hsa-miR-3622a-3p, hsa-miR-3622a-5p, hsa-miR-3622b-3p,
hsa-miR-3622b-5p, hsa-miR-363-3p, hsa-miR-363-5p, hsa-miR-3646, hsa-miR-3648, hsa-miR-3649, hsa-miR-3650, hsa-miR-3651, hsa-miR-3652, hsa-miR-3654, hsa-miR-3655, hsa-miR-3657, hsa-miR-3658, hsa-miR-3659, hsa-miR-365a-3p, hsa-miR-365a-5p, hsa-miR-365b-3p, hsa-miR-365b-5p, hsa-miR-3660, hsa-miR-3661, hsa-miR-3662, hsa-miR-3663-3p, hsa-miR-3663-5p, hsa-miR-3664-3p, hsa-miR-3664-5p,
hsa-miR-3665, hsa-miR-3666, hsa-miR-3667-3p, hsa-miR-3667-5p, hsa-miR-3668, hsa-miR-367-3p, hsa-miR-367-5p, hsa-miR-3670, hsa-miR-3671, hsa-miR-3672, hsa-miR-3674, hsa-miR-3675-3p, hsa-miR-3675-5p, hsa-miR-3677-5p, hsa-miR-3678-3p, hsa-miR-3678-5p, hsa-miR-3679-3p, hsa-miR-3679-5p, hsa-miR-3680-3p, hsa-miR-3680-5p, hsa-miR-3681-3p, hsa-miR-3681-5p, hsa-miR-3682-3p, hsa-miR-3682-5p, hsa-miR-3685,
hsa-miR-3686, hsa-miR-3688-3p, hsa-miR-3688-5p, hsa-miR-3689a-3p, hsa-miR-3689a-5p, hsa-miR-3689b-3p, hsa-miR-3689b-5p, hsa-miR-3689c, hsa-miR-3689d, hsa-miR-3689e, hsa-miR-3689f, hsa-miR-369-3p, hsa-miR-3690, hsa-miR-3691-3p, hsa-miR-3691-5p, hsa-miR-3692-3p, hsa-miR-3692-5p, hsa-miR-370-3p, hsa-miR-370-5p, hsa-miR-3713, hsa-miR-3714, hsa-miR-371a-3p, hsa-miR-371a-5p, hsa-miR-371b-3p, hsa-miR-371b-5p,
hsa-miR-372-3p, hsa-miR-372-5p, hsa-miR-373-3p, hsa-miR-373-5p, hsa-miR-374a-3p, hsa-miR-374a-5p, hsa-miR-374b-3p, hsa-miR-374b-5p, hsa-miR-374c-3p, hsa-miR-374c-5p, hsa-miR-375-3p, hsa-miR-376a-2-5p, hsa-miR-376a-3p, hsa-miR-376a-5p, hsa-miR-376b-3p, hsa-miR-376b-5p, hsa-miR-376c-3p, hsa-miR-376c-5p, hsa-miR-377-3p, hsa-miR-377-5p, hsa-miR-378a-3p, hsa-miR-378a-5p, hsa-miR-378b, hsa-miR-378c, hsa-miR-378d,
hsa-miR-378e, hsa-miR-378f, hsa-miR-378g, hsa-miR-378h, hsa-miR-378i, hsa-miR-378j, hsa-miR-379-3p, hsa-miR-379-5p, hsa-miR-380-3p, hsa-miR-380-5p, hsa-miR-381-3p, hsa-miR-382-3p, hsa-miR-382-5p, hsa-miR-383-3p, hsa-miR-383-5p, hsa-miR-384, hsa-miR-3907, hsa-miR-3908, hsa-miR-3909, hsa-miR-3910, hsa-miR-3911, hsa-miR-3912-5p, hsa-miR-3913-3p, hsa-miR-3913-5p, hsa-miR-3914,
hsa-miR-3915, hsa-miR-3916, hsa-miR-3918, hsa-miR-3919, hsa-miR-3920, hsa-miR-3921, hsa-miR-3922-3p, hsa-miR-3922-5p, hsa-miR-3923, hsa-miR-3924, hsa-miR-3925-3p, hsa-miR-3925-5p, hsa-miR-3926, hsa-miR-3927-3p, hsa-miR-3927-5p, hsa-miR-3928-3p, hsa-miR-3928-5p, hsa-miR-3929, hsa-miR-3934-3p, hsa-miR-3934-5p, hsa-miR-3935, hsa-miR-3936, hsa-miR-3937, hsa-miR-3938, hsa-miR-3939,
hsa-miR-3940-3p, hsa-miR-3940-5p, hsa-miR-3941, hsa-miR-3942-3p, hsa-miR-3942-5p, hsa-miR-3943, hsa-miR-3944-3p, hsa-miR-3944-5p, hsa-miR-3945, hsa-miR-3960, hsa-miR-3972, hsa-miR-3973, hsa-miR-3974, hsa-miR-3975, hsa-miR-3976, hsa-miR-3977, hsa-miR-3978, hsa-miR-409-3p, hsa-miR-409-5p, hsa-miR-410-3p, hsa-miR-410-5p, hsa-miR-411-3p, hsa-miR-411-5p, hsa-miR-412-3p, hsa-miR-421,
hsa-miR-422a, hsa-miR-423-3p, hsa-miR-423-5p, hsa-miR-424-3p, hsa-miR-424-5p, hsa-miR-425-5p, hsa-miR-4251, hsa-miR-4252, hsa-miR-4253, hsa-miR-4254, hsa-miR-4255, hsa-miR-4256, hsa-miR-4257, hsa-miR-4258, hsa-miR-4259, hsa-miR-4260, hsa-miR-4261, hsa-miR-4262, hsa-miR-4263, hsa-miR-4264, hsa-miR-4265, hsa-miR-4266, hsa-miR-4267, hsa-miR-4268, hsa-miR-4269,
hsa-miR-4270, hsa-miR-4271, hsa-miR-4272, hsa-miR-4273, hsa-miR-4274, hsa-miR-4275, hsa-miR-4276, hsa-miR-4277, hsa-miR-4278, hsa-miR-4279, hsa-miR-4280, hsa-miR-4281, hsa-miR-4282, hsa-miR-4283, hsa-miR-4284, hsa-miR-4286, hsa-miR-4287, hsa-miR-4288, hsa-miR-4289, hsa-miR-429, hsa-miR-4290, hsa-miR-4291, hsa-miR-4292, hsa-miR-4293, hsa-miR-4294,
hsa-miR-4295, hsa-miR-4296, hsa-miR-4297, hsa-miR-4298, hsa-miR-4299, hsa-miR-4300, hsa-miR-4301, hsa-miR-4302, hsa-miR-4303, hsa-miR-4304, hsa-miR-4306, hsa-miR-4307, hsa-miR-4308, hsa-miR-4309, hsa-miR-431-3p, hsa-miR-431-5p, hsa-miR-4310, hsa-miR-4311, hsa-miR-4312, hsa-miR-4313, hsa-miR-4314, hsa-miR-4315, hsa-miR-4316, hsa-miR-4317, hsa-miR-4318,
hsa-miR-4319, hsa-miR-432-3p, hsa-miR-432-5p, hsa-miR-4320, hsa-miR-4322, hsa-miR-4323, hsa-miR-4324, hsa-miR-4325, hsa-miR-4326, hsa-miR-4327, hsa-miR-4328, hsa-miR-4329, hsa-miR-433-3p, hsa-miR-433-5p, hsa-miR-4330, hsa-miR-4418, hsa-miR-4420, hsa-miR-4421, hsa-miR-4422, hsa-miR-4423-3p, hsa-miR-4423-5p, hsa-miR-4424, hsa-miR-4425, hsa-miR-4426, hsa-miR-4427,
hsa-miR-4428, hsa-miR-4429, hsa-miR-4430, hsa-miR-4432, hsa-miR-4433a-3p, hsa-miR-4433a-5p, hsa-miR-4433b-3p, hsa-miR-4433b-5p, hsa-miR-4434, hsa-miR-4435, hsa-miR-4436a, hsa-miR-4436b-3p, hsa-miR-4436b-5p, hsa-miR-4437, hsa-miR-4438, hsa-miR-4439, hsa-miR-4440, hsa-miR-4441, hsa-miR-4442, hsa-miR-4443, hsa-miR-4444, hsa-miR-4445-3p, hsa-miR-4445-5p, hsa-miR-4446-3p, hsa-miR-4446-5p,
hsa-miR-4447, hsa-miR-4448, hsa-miR-4450, hsa-miR-4451, hsa-miR-4452, hsa-miR-4453, hsa-miR-4454, hsa-miR-4455, hsa-miR-4456, hsa-miR-4457, hsa-miR-4458, hsa-miR-4460, hsa-miR-4462, hsa-miR-4463, hsa-miR-4464, hsa-miR-4465, hsa-miR-4466, hsa-miR-4467, hsa-miR-4468, hsa-miR-4469, hsa-miR-4470, hsa-miR-4471, hsa-miR-4472, hsa-miR-4473, hsa-miR-4474-3p,
hsa-miR-4474-5p, hsa-miR-4475, hsa-miR-4476, hsa-miR-4477a, hsa-miR-4477b, hsa-miR-4478, hsa-miR-4479, hsa-miR-448, hsa-miR-4480, hsa-miR-4481, hsa-miR-4482-3p, hsa-miR-4482-5p, hsa-miR-4483, hsa-miR-4484, hsa-miR-4485-5p, hsa-miR-4486, hsa-miR-4487, hsa-miR-4488, hsa-miR-4489, hsa-miR-4490, hsa-miR-4491, hsa-miR-4492, hsa-miR-4493, hsa-miR-4494, hsa-miR-4495,
hsa-miR-4496, hsa-miR-4497, hsa-miR-4498, hsa-miR-4499, hsa-miR-449a, hsa-miR-449b-3p, hsa-miR-449b-5p, hsa-miR-449c-3p, hsa-miR-449c-5p, hsa-miR-4500, hsa-miR-4501, hsa-miR-4502, hsa-miR-4503, hsa-miR-4504, hsa-miR-4505, hsa-miR-4506, hsa-miR-4507, hsa-miR-4508, hsa-miR-4509, hsa-miR-450a-1-3p, hsa-miR-450a-2-3p, hsa-miR-450b-3p, hsa-miR-450b-5p, hsa-miR-4510, hsa-miR-4511,
hsa-miR-4512, hsa-miR-4513, hsa-miR-4514, hsa-miR-4516, hsa-miR-4517, hsa-miR-4518, hsa-miR-4519, hsa-miR-451a, hsa-miR-451b, hsa-miR-452-3p, hsa-miR-452-5p, hsa-miR-4520-2-3p, hsa-miR-4520-3p, hsa-miR-4522, hsa-miR-4523, hsa-miR-4524a-3p, hsa-miR-4524a-5p, hsa-miR-4524b-3p, hsa-miR-4524b-5p, hsa-miR-4525, hsa-miR-4526, hsa-miR-4527, hsa-miR-4528, hsa-miR-4529-3p, hsa-miR-4529-5p,
hsa-miR-4530, hsa-miR-4531, hsa-miR-4533, hsa-miR-4534, hsa-miR-4535, hsa-miR-4536-5p, hsa-miR-4537, hsa-miR-4538, hsa-miR-4539, hsa-miR-454-3p, hsa-miR-454-5p, hsa-miR-4540, hsa-miR-455-3p, hsa-miR-455-5p, hsa-miR-4632-3p, hsa-miR-4632-5p, hsa-miR-4633-3p, hsa-miR-4634, hsa-miR-4635, hsa-miR-4636, hsa-miR-4638-3p, hsa-miR-4638-5p, hsa-miR-4639-3p, hsa-miR-4639-5p, hsa-miR-4640-3p,
hsa-miR-4640-5p, hsa-miR-4641, hsa-miR-4642, hsa-miR-4643, hsa-miR-4644, hsa-miR-4645-3p, hsa-miR-4645-5p, hsa-miR-4646-3p, hsa-miR-4646-5p, hsa-miR-4647, hsa-miR-4648, hsa-miR-4649-3p, hsa-miR-4649-5p, hsa-miR-4650-3p, hsa-miR-4650-5p, hsa-miR-4651, hsa-miR-4652-3p, hsa-miR-4652-5p, hsa-miR-4653-3p, hsa-miR-4653-5p, hsa-miR-4654, hsa-miR-4656, hsa-miR-4657, hsa-miR-4658, hsa-miR-4659a-3p,
hsa-miR-4659a-5p, hsa-miR-4659b-3p, hsa-miR-4659b-5p, hsa-miR-466, hsa-miR-4660, hsa-miR-4661-3p, hsa-miR-4661-5p, hsa-miR-4662a-3p, hsa-miR-4662a-5p, hsa-miR-4662b, hsa-miR-4663, hsa-miR-4664-5p, hsa-miR-4665-3p, hsa-miR-4665-5p, hsa-miR-4666a-3p, hsa-miR-4666a-5p, hsa-miR-4666b, hsa-miR-4667-3p, hsa-miR-4667-5p, hsa-miR-4668-3p, hsa-miR-4668-5p, hsa-miR-4669, hsa-miR-4670-3p, hsa-miR-4671-3p, hsa-miR-4672,
hsa-miR-4673, hsa-miR-4674, hsa-miR-4675, hsa-miR-4676-3p, hsa-miR-4676-5p, hsa-miR-4677-3p, hsa-miR-4677-5p, hsa-miR-4678, hsa-miR-4679, hsa-miR-4680-3p, hsa-miR-4680-5p, hsa-miR-4681, hsa-miR-4682, hsa-miR-4683, hsa-miR-4684-3p, hsa-miR-4684-5p, hsa-miR-4685-3p, hsa-miR-4685-5p, hsa-miR-4686, hsa-miR-4687-3p, hsa-miR-4687-5p, hsa-miR-4688, hsa-miR-4689, hsa-miR-4690-3p, hsa-miR-4690-5p,
hsa-miR-4691-3p, hsa-miR-4691-5p, hsa-miR-4692, hsa-miR-4693-3p, hsa-miR-4693-5p, hsa-miR-4694-3p, hsa-miR-4694-5p, hsa-miR-4695-3p, hsa-miR-4695-5p, hsa-miR-4696, hsa-miR-4697-3p, hsa-miR-4697-5p, hsa-miR-4698, hsa-miR-4699-3p, hsa-miR-4699-5p, hsa-miR-4700-3p, hsa-miR-4700-5p, hsa-miR-4701-3p, hsa-miR-4701-5p, hsa-miR-4703-3p, hsa-miR-4703-5p, hsa-miR-4704-3p, hsa-miR-4704-5p, hsa-miR-4705, hsa-miR-4706,
hsa-miR-4707-3p, hsa-miR-4708-3p, hsa-miR-4708-5p, hsa-miR-4709-3p, hsa-miR-4709-5p, hsa-miR-4710, hsa-miR-4711-3p, hsa-miR-4711-5p, hsa-miR-4712-3p, hsa-miR-4712-5p, hsa-miR-4713-3p, hsa-miR-4713-5p, hsa-miR-4714-3p, hsa-miR-4714-5p, hsa-miR-4715-3p, hsa-miR-4716-3p, hsa-miR-4716-5p, hsa-miR-4717-3p, hsa-miR-4717-5p, hsa-miR-4719, hsa-miR-4720-3p, hsa-miR-4720-5p, hsa-miR-4721, hsa-miR-4722-3p, hsa-miR-4722-5p

microRNA set: Golgi apparatus (GO:0005794)
